Gene set: EGFR Transactivation By Gastrin
Species: Homo sapiens
Database: Enrichr library Reactome Pathways 2024
Set type: genes taking part in a curated pathway
Resource: https://reactome.org/download-data

Genes (9):
HRAS, NRAS, SOS1, HBEGF, GRB2, KRAS, EGFR, PRKCA, MMP3
